Organism: Xenopus laevis
Source: Gene Ontology annotations
Aspect: molecular function
Evidence codes: IEA electronic annotation

Genes annotated directly (2):
- hao2.S: enables, IEA
- hao2.L: enables, IEA

GO term: (S)-2-hydroxy-acid oxidase activity
Catalysis of the reaction: (S)-2-hydroxy-acid + O2 = 2-oxo acid + H2O2.
Identifier: GO:0003973
Parent terms: is a oxidoreductase activity, acting on the CH-OH group of donors, oxygen as acceptor
